Organism: Homo sapiens
Source: miEAA, GO Annotations indirect mature

microRNAs (332):
hsa-miR-20a-5p, hsa-miR-335-5p, hsa-miR-4784, hsa-miR-106a-5p, hsa-miR-1303, hsa-miR-6883-5p, hsa-miR-526b-3p, hsa-miR-2114-5p, hsa-miR-4745-5p, hsa-miR-4787-5p, hsa-miR-302c-5p, hsa-miR-92a-3p, hsa-miR-7-1-3p, hsa-miR-6893-5p, hsa-miR-7-2-3p, hsa-miR-4483, hsa-miR-4795-3p, hsa-miR-4666a-5p, hsa-miR-541-3p, hsa-miR-4726-3p, hsa-miR-920, hsa-miR-6739-5p, hsa-miR-6127, hsa-miR-550a-3-5p, hsa-miR-6780a-5p,
hsa-miR-142-5p, hsa-miR-548ao-3p, hsa-miR-181a-5p, hsa-miR-508-5p, hsa-miR-877-3p, hsa-miR-3916, hsa-miR-6764-5p, hsa-miR-7845-5p, hsa-miR-4761-5p, hsa-miR-4481, hsa-miR-6716-5p, hsa-miR-186-3p, hsa-miR-1271-3p, hsa-miR-6513-5p, hsa-miR-7703, hsa-miR-4713-5p, hsa-miR-550a-5p, hsa-miR-4423-5p, hsa-miR-4632-5p, hsa-miR-424-5p, hsa-miR-651-3p, hsa-miR-373-3p, hsa-miR-5693, hsa-miR-214-3p, hsa-miR-6856-5p,
hsa-miR-98-5p, hsa-miR-6134, hsa-miR-1224-3p, hsa-miR-890, hsa-miR-7106-5p, hsa-miR-6847-5p, hsa-miR-6809-5p, hsa-miR-1296-5p, hsa-miR-619-5p, hsa-miR-208a-3p, hsa-miR-27b-5p, hsa-miR-1293, hsa-miR-1197, hsa-miR-575, hsa-miR-383-3p, hsa-miR-128-3p, hsa-miR-3913-5p, hsa-miR-151a-5p, hsa-miR-6848-3p, hsa-miR-17-5p, hsa-miR-4441, hsa-miR-3150b-3p, hsa-miR-6129, hsa-miR-6735-5p, hsa-miR-6843-3p,
hsa-miR-6785-5p, hsa-miR-4751, hsa-miR-4433b-3p, hsa-miR-204-5p, hsa-miR-3691-3p, hsa-miR-6511b-3p, hsa-miR-543, hsa-miR-6862-5p, hsa-miR-365b-3p, hsa-miR-939-3p, hsa-miR-3667-5p, hsa-miR-4761-3p, hsa-miR-505-5p, hsa-miR-4649-3p, hsa-miR-374b-5p, hsa-miR-6511a-3p, hsa-miR-4728-5p, hsa-miR-372-3p, hsa-miR-4270, hsa-miR-552-5p, hsa-miR-504-3p, hsa-miR-130b-3p, hsa-miR-574-5p, hsa-miR-3160-5p, hsa-miR-6832-3p,
hsa-miR-302d-3p, hsa-miR-92b-3p, hsa-miR-7-5p, hsa-miR-4698, hsa-miR-7110-3p, hsa-miR-1273h-5p, hsa-miR-340-5p, hsa-miR-519d-3p, hsa-miR-20b-5p, hsa-miR-4638-5p, hsa-miR-744-3p, hsa-miR-4455, hsa-miR-1321, hsa-miR-7151-3p, hsa-miR-3928-5p, hsa-miR-107, hsa-miR-3177-5p, hsa-miR-9-5p, hsa-miR-3663-5p, hsa-miR-6808-5p, hsa-miR-215-5p, hsa-miR-21-3p, hsa-miR-32-5p, hsa-miR-302a-3p, hsa-miR-7977,
hsa-miR-520c-3p, hsa-miR-802, hsa-miR-6754-5p, hsa-miR-761, hsa-miR-7843-5p, hsa-miR-497-5p, hsa-miR-6509-5p, hsa-miR-5698, hsa-miR-101-3p, hsa-miR-4486, hsa-miR-331-5p, hsa-miR-3162-5p, hsa-miR-6090, hsa-miR-4722-5p, hsa-miR-15b-5p, hsa-miR-223-3p, hsa-miR-4739, hsa-miR-6504-3p, hsa-miR-520g-3p, hsa-miR-302c-3p, hsa-miR-6768-3p, hsa-miR-922, hsa-miR-6815-5p, hsa-miR-29a-3p, hsa-miR-1301-5p,
hsa-miR-6130, hsa-miR-193b-3p, hsa-miR-6858-3p, hsa-miR-4793-3p, hsa-miR-4651, hsa-miR-4286, hsa-miR-580-3p, hsa-miR-5591-5p, hsa-miR-520e-3p, hsa-miR-563, hsa-miR-6867-5p, hsa-miR-30c-2-3p, hsa-miR-4284, hsa-miR-30d-5p, hsa-miR-192-5p, hsa-miR-654-5p, hsa-miR-149-5p, hsa-miR-555, hsa-miR-766-3p, hsa-miR-4639-3p, hsa-miR-6778-3p, hsa-miR-3116, hsa-miR-3159, hsa-miR-126-5p, hsa-miR-3153,
hsa-miR-6814-5p, hsa-miR-30a-5p, hsa-miR-548s, hsa-miR-6873-5p, hsa-miR-145-5p, hsa-miR-520b-3p, hsa-miR-1207-3p, hsa-miR-532-5p, hsa-miR-765, hsa-miR-2909, hsa-miR-7112-3p, hsa-miR-6849-3p, hsa-miR-5688, hsa-miR-29c-3p, hsa-miR-302f, hsa-miR-27a-3p, hsa-miR-490-3p, hsa-miR-6777-3p, hsa-miR-1252-5p, hsa-miR-5195-3p, hsa-miR-484, hsa-miR-633, hsa-miR-3135b, hsa-miR-122b-3p, hsa-miR-124-5p,
hsa-miR-760, hsa-miR-149-3p, hsa-miR-302e, hsa-miR-122-5p, hsa-miR-380-5p, hsa-miR-1249-5p, hsa-miR-30b-5p, hsa-miR-6760-5p, hsa-miR-4768-3p, hsa-miR-874-5p, hsa-miR-6840-3p, hsa-miR-4740-3p, hsa-miR-4781-5p, hsa-miR-4436b-3p, hsa-miR-7855-5p, hsa-miR-1915-3p, hsa-miR-493-5p, hsa-miR-30e-5p, hsa-miR-100-5p, hsa-miR-219b-3p, hsa-miR-1307-3p, hsa-miR-3125, hsa-miR-450a-1-3p, hsa-miR-4779, hsa-miR-6865-5p,
hsa-miR-302b-3p, hsa-miR-576-5p, hsa-miR-216a-5p, hsa-miR-4300, hsa-miR-3122, hsa-miR-323a-5p, hsa-miR-3689a-3p, hsa-miR-496, hsa-miR-4693-3p, hsa-miR-495-3p, hsa-miR-4312, hsa-miR-520a-3p, hsa-miR-16-5p, hsa-miR-15a-5p, hsa-miR-6726-5p, hsa-miR-3689c, hsa-miR-6133, hsa-miR-4253, hsa-miR-591, hsa-miR-4649-5p, hsa-miR-3675-3p, hsa-miR-197-3p, hsa-miR-218-5p, hsa-miR-6797-5p, hsa-miR-499a-5p,
hsa-miR-106b-5p, hsa-miR-6838-5p, hsa-miR-532-3p, hsa-miR-3190-5p, hsa-miR-208b-3p, hsa-miR-4510, hsa-miR-374a-5p, hsa-miR-30c-5p, hsa-miR-6787-3p, hsa-miR-4756-5p, hsa-miR-363-3p, hsa-miR-6859-5p, hsa-miR-29b-3p, hsa-miR-3650, hsa-miR-5197-3p, hsa-miR-32-3p, hsa-miR-193a-3p, hsa-miR-5590-3p, hsa-miR-211-5p, hsa-miR-195-5p, hsa-miR-4676-5p, hsa-miR-30c-1-3p, hsa-miR-6501-5p, hsa-miR-1827, hsa-miR-6499-3p,
hsa-miR-1257, hsa-miR-6788-5p, hsa-miR-4684-5p, hsa-miR-3649, hsa-miR-6801-5p, hsa-miR-3619-5p, hsa-miR-195-3p, hsa-miR-887-5p, hsa-miR-1247-3p, hsa-miR-103a-3p, hsa-miR-143-5p, hsa-miR-4430, hsa-miR-365a-3p, hsa-miR-520h, hsa-miR-3926, hsa-miR-93-5p, hsa-miR-127-5p, hsa-miR-2116-3p, hsa-miR-3140-3p, hsa-miR-6827-5p, hsa-miR-876-3p, hsa-miR-539-5p, hsa-miR-6741-3p, hsa-miR-6720-5p, hsa-miR-6502-5p,
hsa-miR-4634, hsa-miR-4254, hsa-miR-3689b-3p, hsa-miR-6779-5p, hsa-miR-608, hsa-miR-30b-3p, hsa-miR-6879-5p, hsa-miR-150-5p, hsa-miR-520d-3p, hsa-miR-6869-5p, hsa-miR-6806-3p, hsa-miR-4710, hsa-miR-6733-5p, hsa-miR-3652, hsa-miR-7113-5p, hsa-miR-5004-5p, hsa-miR-6165, hsa-miR-155-5p, hsa-miR-598-3p, hsa-miR-940, hsa-miR-1224-5p, hsa-miR-661, hsa-miR-6502-3p, hsa-miR-1-3p, hsa-miR-3614-5p,
hsa-miR-6830-3p, hsa-miR-34c-3p, hsa-miR-4291, hsa-miR-6758-5p, hsa-miR-6507-5p, hsa-miR-6729-5p, hsa-miR-6512-3p

microRNA set: phosphatidylinositol phosphate binding (GO:1901981)
